Set: GOBP_REGULATION_OF_SCF_DEPENDENT_PROTEASOMAL_UBIQUITIN_DEPENDENT_PROTEIN_CATABOLIC_PROCESS
Species: Mus musculus
Database: MSigDB 2026.2.Mm, GO biological process
Description: regulation of SCF-dependent proteasomal ubiquitin-dependent protein catabolic process
Exact source: GO:0062025

Members (8):
Ccdc6, Fbxo32, Kat2a, Mtor, Pabpn1l, Set, Styx, Ttc36
